Organism: Homo sapiens
Source: Alliance of Genome Resources disease annotations
Evidence codes: IAGP association of genotype and phenotype

Associated genes (1):
- TBC1D2B (TBC1 domain family member 2B): implicated, IAGP

Disease: neurodevelopmental disorder with seizures and gingival overgrowth
A syndrome characterized by a variable phenotype primarily including seizures, gingival overgrowth, a prominent mandible or cherubism, and mental deterioration that has material basis in homozygous or compound heterozygous mutation in the TBC1D2B gene on chromosome 15q24. Other more variable features include coarse facial features, optic atrophy, sensorineural hearing loss, ataxia, hypotonia, delayed development or developmental regression, cerebellar or cerebral atrophy, and enlarged brain ventricles.
Identifier: DOID:0070651
Synonyms: NEDSGO
Parent terms: is a autosomal recessive disease; is a epilepsy; is a syndrome; is a gingival overgrowth; is a Neurodevelopmental Disorders
